negative regulation of plasma cell differentiation
Mus musculus, Gene Ontology annotations

Any process that stops, prevents or reduces the frequency, rate or extent of plasma cell differentiation.

Identifier: GO:1900099
Synonyms: down regulation of plasma cell differentiation; down-regulation of plasma cell differentiation; downregulation of plasma cell differentiation
Parent terms: is a negative regulation of immune effector process; is a negative regulation of B cell differentiation; is a negative regulation of immune response; is a regulation of plasma cell differentiation
Regulates: negatively regulates plasma cell differentiation
Aspect: biological process
Evidence codes: IMP mutant phenotype

Genes annotated directly (1):
- Lilrb4a (leukocyte immunoglobulin-like receptor, subfamily B, member 4A): involved in, IMP PMID:24935931
